# negative regulation of protein serine/threonine kinase activity

Organism: Mus musculus
Source: Gene Ontology annotations
Aspect: biological process
Evidence codes: IMP mutant phenotype; ISO sequence orthology; ISS sequence or structural similarity

Any process that decreases the rate, frequency, or extent of protein serine/threonine kinase activity.

Genes annotated directly (5):
- Nolc1 (nucleolar and coiled-body phosphoprotein 1): acts upstream of or within, ISO (has input Csnk2a1) PMID:24657168
- Pycard (PYD and CARD domain containing): involved in, ISO
- Cdk5rap3 (CDK5 regulatory subunit associated protein 3): involved in, ISS; ISO
- Gadd45a (growth arrest and DNA-damage-inducible 45 alpha): involved in, ISO
- Dtnbp1 (dystrobrevin binding protein 1): acts upstream of or within, IMP (negatively regulates protein serine/threonine kinase activity; has input Camk2a) PMID:25297099

Further genes annotated to more specific terms (55):
Lats2, Ptpn6, Men1, Dnaja1, Kat2b, Wee2, Spry1, Cdk5rap2, Agt, Lyn, Casp3, Sfrp5, Gsk3b, Fem1a, Pkia, Cd300a, Cdkn2c, Fbxo7, Dusp10, Stk38, Pdcd4, Adipoq, Spry4, Inca1, Tfap4,
Apc, Cav1, Sfrp1, Sfrp2, Dusp7, Trp73, Ptpn5, Cdkn1a, Mapk7, Lats1, Cdkn2a, Hmgcr, Nf1, Tsc2, Aida, Mapk8ip1, Pkib, Obox4, Nppa, Paqr3, Cdkn1b, Ptprj, Ptpn22, Cdk5rap1, Ptpn1,
Rgs14, Spry2, Inppl1, Nup62, Hipk3

Identifier: GO:0071901
Parent terms: is a negative regulation of protein kinase activity; is a regulation of protein serine/threonine kinase activity
Child terms with annotated genes: negative regulation of MAP kinase activity (38); negative regulation of cyclin-dependent protein serine/threonine kinase activity (17); negative regulation of cAMP-dependent protein kinase activity (2)
